Organism: Homo sapiens
Source: miEAA, GO Annotations indirect mature

microRNAs (1008):
hsa-miR-4789-5p, hsa-miR-10a-3p, hsa-miR-15b-5p, hsa-miR-4275, hsa-miR-367-3p, hsa-miR-455-3p, hsa-miR-5192, hsa-miR-3616-5p, hsa-miR-3605-5p, hsa-miR-197-3p, hsa-miR-4680-5p, hsa-miR-302f, hsa-miR-196a-3p, hsa-miR-7111-5p, hsa-miR-6791-3p, hsa-miR-550a-3-5p, hsa-miR-4433b-5p, hsa-miR-6089, hsa-miR-6876-3p, hsa-miR-1296-3p, hsa-miR-4301, hsa-miR-6785-5p, hsa-miR-5692b, hsa-miR-4292, hsa-miR-4467,
hsa-miR-4510, hsa-miR-506-5p, hsa-miR-5571-5p, hsa-miR-302a-3p, hsa-miR-3128, hsa-miR-7-5p, hsa-miR-497-5p, hsa-miR-3175, hsa-miR-4795-5p, hsa-miR-6851-5p, hsa-miR-302d-3p, hsa-miR-548ar-5p, hsa-miR-6501-3p, hsa-miR-7112-5p, hsa-miR-6797-5p, hsa-miR-335-3p, hsa-miR-2276-3p, hsa-miR-181c-3p, hsa-miR-6768-5p, hsa-miR-6834-5p, hsa-miR-373-5p, hsa-miR-3155b, hsa-miR-377-5p, hsa-miR-23a-5p, hsa-miR-4481,
hsa-miR-6776-3p, hsa-miR-6853-5p, hsa-miR-129-1-3p, hsa-miR-1185-2-3p, hsa-miR-4781-3p, hsa-miR-378a-3p, hsa-miR-187-3p, hsa-miR-7843-5p, hsa-miR-3174, hsa-miR-3124-3p, hsa-miR-4719, hsa-miR-6793-3p, hsa-miR-6884-5p, hsa-miR-6794-5p, hsa-miR-3714, hsa-let-7g-3p, hsa-miR-6727-3p, hsa-miR-365a-5p, hsa-miR-3667-3p, hsa-miR-4679, hsa-miR-569, hsa-miR-1343-3p, hsa-miR-548at-5p, hsa-miR-6855-3p, hsa-miR-218-5p,
hsa-miR-3664-5p, hsa-miR-6516-3p, hsa-miR-99a-3p, hsa-miR-4527, hsa-miR-593-5p, hsa-miR-4763-3p, hsa-miR-154-5p, hsa-miR-4746-3p, hsa-miR-6813-5p, hsa-miR-3614-5p, hsa-miR-93-5p, hsa-miR-4644, hsa-miR-200c-3p, hsa-miR-5579-5p, hsa-miR-548av-5p, hsa-miR-550a-5p, hsa-miR-6514-3p, hsa-miR-4451, hsa-miR-500a-5p, hsa-miR-6787-5p, hsa-miR-298, hsa-miR-424-5p, hsa-miR-6735-5p, hsa-miR-548c-3p, hsa-miR-6780a-5p,
hsa-miR-423-5p, hsa-miR-6771-3p, hsa-miR-520h, hsa-miR-371a-5p, hsa-miR-6779-3p, hsa-miR-1914-3p, hsa-miR-7155-3p, hsa-miR-215-5p, hsa-miR-6857-3p, hsa-miR-6787-3p, hsa-miR-4634, hsa-miR-135b-3p, hsa-miR-103a-3p, hsa-miR-4261, hsa-miR-181d-5p, hsa-miR-6864-5p, hsa-miR-8062, hsa-miR-16-5p, hsa-miR-5583-3p, hsa-miR-5591-5p, hsa-miR-1914-5p, hsa-miR-299-3p, hsa-miR-4309, hsa-miR-5702, hsa-miR-4676-5p,
hsa-miR-4453, hsa-miR-940, hsa-miR-3135b, hsa-miR-663a, hsa-miR-129-5p, hsa-miR-4517, hsa-miR-3136-5p, hsa-miR-3928-3p, hsa-miR-326, hsa-miR-4524a-3p, hsa-miR-1297, hsa-miR-221-5p, hsa-miR-1321, hsa-miR-8066, hsa-miR-4322, hsa-miR-6784-3p, hsa-miR-1303, hsa-miR-4708-5p, hsa-miR-5196-5p, hsa-miR-6720-5p, hsa-miR-6788-5p, hsa-miR-1233-5p, hsa-miR-518c-5p, hsa-miR-4525, hsa-miR-101-3p,
hsa-miR-4506, hsa-miR-6807-3p, hsa-miR-6776-5p, hsa-miR-3937, hsa-miR-2355-5p, hsa-miR-4298, hsa-miR-200a-3p, hsa-miR-1976, hsa-miR-4516, hsa-miR-519d-3p, hsa-miR-889-5p, hsa-miR-26a-5p, hsa-miR-5580-3p, hsa-miR-548e-5p, hsa-miR-3613-5p, hsa-miR-6890-3p, hsa-miR-4500, hsa-miR-1184, hsa-miR-3662, hsa-miR-181b-3p, hsa-miR-4699-3p, hsa-miR-1268a, hsa-miR-877-5p, hsa-miR-6760-5p, hsa-miR-328-3p,
hsa-miR-4745-5p, hsa-miR-6512-5p, hsa-miR-1304-5p, hsa-miR-1538, hsa-miR-7106-5p, hsa-miR-891b, hsa-miR-4648, hsa-miR-3666, hsa-miR-6875-5p, hsa-miR-203b-3p, hsa-miR-3162-5p, hsa-miR-6499-3p, hsa-miR-3153, hsa-miR-1273h-3p, hsa-miR-3620-3p, hsa-miR-4439, hsa-miR-92b-3p, hsa-miR-122-5p, hsa-miR-4434, hsa-miR-4690-3p, hsa-miR-187-5p, hsa-miR-3148, hsa-miR-3916, hsa-miR-6746-3p, hsa-miR-6736-3p,
hsa-miR-6083, hsa-miR-6739-5p, hsa-miR-920, hsa-miR-4735-5p, hsa-miR-4496, hsa-miR-24-3p, hsa-miR-3613-3p, hsa-miR-3650, hsa-miR-3134, hsa-miR-6768-3p, hsa-miR-4432, hsa-miR-548bb-5p, hsa-miR-4758-3p, hsa-miR-607, hsa-miR-6862-3p, hsa-miR-6778-5p, hsa-miR-548aj-3p, hsa-miR-4537, hsa-miR-5692a, hsa-miR-3925-5p, hsa-miR-6860, hsa-miR-539-5p, hsa-miR-520c-3p, hsa-miR-4494, hsa-miR-4765,
hsa-miR-935, hsa-miR-1231, hsa-miR-4699-5p, hsa-miR-4756-3p, hsa-miR-508-5p, hsa-miR-6781-3p, hsa-miR-4712-3p, hsa-miR-339-5p, hsa-miR-25-3p, hsa-miR-374a-5p, hsa-miR-6749-3p, hsa-miR-106b-5p, hsa-miR-651-5p, hsa-miR-4326, hsa-miR-7111-3p, hsa-miR-7107-3p, hsa-miR-4296, hsa-miR-766-5p, hsa-miR-3682-3p, hsa-miR-520b-3p, hsa-miR-1225-3p, hsa-miR-320a-3p, hsa-miR-548n, hsa-miR-5685, hsa-miR-922,
hsa-miR-4715-5p, hsa-miR-346, hsa-miR-3170, hsa-miR-423-3p, hsa-miR-4716-5p, hsa-miR-1183, hsa-miR-383-5p, hsa-miR-6715b-5p, hsa-miR-3619-5p, hsa-miR-559, hsa-miR-1182, hsa-miR-372-5p, hsa-miR-5011-3p, hsa-miR-1273h-5p, hsa-miR-373-3p, hsa-miR-7113-3p, hsa-miR-4653-3p, hsa-miR-195-5p, hsa-miR-1260b, hsa-miR-5694, hsa-miR-10a-5p, hsa-miR-4632-5p, hsa-miR-6741-5p, hsa-miR-527, hsa-let-7b-3p,
hsa-miR-6126, hsa-miR-548ao-5p, hsa-miR-6721-5p, hsa-miR-4685-5p, hsa-miR-124-3p, hsa-miR-6840-3p, hsa-miR-548m, hsa-miR-8065, hsa-miR-191-5p, hsa-miR-432-3p, hsa-miR-3115, hsa-miR-1236-3p, hsa-miR-874-3p, hsa-miR-512-5p, hsa-miR-342-5p, hsa-miR-7106-3p, hsa-miR-5000-5p, hsa-miR-1260a, hsa-miR-1304-3p, hsa-miR-30a-5p, hsa-miR-3163, hsa-miR-761, hsa-miR-548ae-5p, hsa-miR-1207-5p, hsa-miR-550a-3p,
hsa-miR-199b-5p, hsa-miR-6819-3p, hsa-miR-642b-3p, hsa-miR-9-3p, hsa-miR-4308, hsa-miR-34b-3p, hsa-miR-26b-3p, hsa-miR-4778-3p, hsa-miR-4666b, hsa-miR-4436b-3p, hsa-miR-519b-3p, hsa-miR-4756-5p, hsa-miR-6880-5p, hsa-miR-5697, hsa-miR-6799-5p, hsa-miR-544b, hsa-miR-4775, hsa-miR-433-3p, hsa-miR-4480, hsa-miR-4714-3p, hsa-miR-8485, hsa-let-7f-2-3p, hsa-miR-196a-5p, hsa-miR-365b-5p, hsa-miR-7162-3p,
hsa-miR-6868-3p, hsa-miR-1236-5p, hsa-miR-320d, hsa-miR-4738-3p, hsa-miR-216a-3p, hsa-miR-548aq-3p, hsa-miR-588, hsa-miR-1225-5p, hsa-miR-665, hsa-miR-548az-5p, hsa-miR-6511b-3p, hsa-miR-6827-5p, hsa-miR-548a-5p, hsa-miR-6854-5p, hsa-miR-3187-3p, hsa-miR-6759-3p, hsa-miR-4534, hsa-miR-4692, hsa-miR-9500, hsa-miR-4270, hsa-miR-191-3p, hsa-miR-15a-5p, hsa-miR-383-3p, hsa-miR-4747-5p, hsa-miR-580-3p,
hsa-miR-6855-5p, hsa-miR-4685-3p, hsa-miR-98-5p, hsa-miR-7854-3p, hsa-miR-7156-3p, hsa-miR-4691-5p, hsa-miR-103b, hsa-miR-6822-5p, hsa-miR-1827, hsa-miR-577, hsa-miR-6760-3p, hsa-miR-302c-3p, hsa-miR-1915-3p, hsa-miR-6516-5p, hsa-miR-655-5p, hsa-miR-6133, hsa-miR-192-5p, hsa-miR-548v, hsa-miR-485-5p, hsa-miR-6507-5p, hsa-miR-4478, hsa-miR-548b-5p, hsa-miR-4287, hsa-miR-612, hsa-miR-297,
hsa-miR-6849-3p, hsa-miR-764, hsa-miR-4750-3p, hsa-miR-507, hsa-miR-1285-3p, hsa-miR-1262, hsa-miR-6765-3p, hsa-let-7b-5p, hsa-miR-1224-3p, hsa-miR-548k, hsa-miR-362-5p, hsa-miR-216a-5p, hsa-miR-6843-3p, hsa-miR-338-3p, hsa-let-7a-2-3p, hsa-miR-6728-3p, hsa-miR-548aw, hsa-miR-4677-5p, hsa-miR-548j-3p, hsa-miR-3674, hsa-miR-650, hsa-miR-134-3p, hsa-miR-125a-3p, hsa-miR-340-5p, hsa-miR-371b-5p,
hsa-miR-335-5p, hsa-miR-518a-5p, hsa-miR-1289, hsa-miR-3155a, hsa-miR-151b, hsa-miR-6888-5p, hsa-miR-3612, hsa-miR-3973, hsa-miR-5011-5p, hsa-miR-556-5p, hsa-miR-653-3p, hsa-miR-1277-5p, hsa-miR-493-5p, hsa-miR-4269, hsa-miR-6086, hsa-miR-379-5p, hsa-miR-450a-1-3p, hsa-miR-3649, hsa-miR-1271-3p, hsa-miR-4475, hsa-miR-3064-5p, hsa-miR-4435, hsa-miR-1307-3p, hsa-miR-6513-3p, hsa-miR-5189-5p,
hsa-miR-299-5p, hsa-miR-8077, hsa-miR-374b-5p, hsa-miR-765, hsa-miR-4418, hsa-miR-5690, hsa-miR-6839-5p, hsa-miR-759, hsa-miR-483-5p, hsa-miR-378j, hsa-miR-3929, hsa-miR-3944-5p, hsa-miR-760, hsa-miR-186-3p, hsa-miR-361-3p, hsa-miR-142-3p, hsa-miR-10b-5p, hsa-miR-4638-5p, hsa-miR-519c-3p, hsa-miR-21-3p, hsa-miR-1185-1-3p, hsa-miR-99b-3p, hsa-miR-4458, hsa-miR-4254, hsa-miR-4698,
hsa-miR-921, hsa-miR-661, hsa-miR-504-3p, hsa-miR-3123, hsa-miR-4797-5p, hsa-miR-6859-3p, hsa-miR-425-3p, hsa-miR-495-5p, hsa-miR-375-3p, hsa-miR-943, hsa-miR-302e, hsa-miR-885-3p, hsa-miR-499b-5p, hsa-miR-6859-5p, hsa-miR-6726-5p, hsa-miR-7847-3p, hsa-miR-4635, hsa-miR-331-3p, hsa-miR-3184-5p, hsa-miR-214-5p, hsa-miR-296-3p, hsa-miR-150-5p, hsa-miR-4291, hsa-miR-5584-5p, hsa-miR-4799-5p,
hsa-miR-4722-3p, hsa-miR-877-3p, hsa-miR-6731-5p, hsa-miR-708-5p, hsa-miR-6809-5p, hsa-miR-520a-3p, hsa-miR-3922-3p, hsa-miR-1227-3p, hsa-miR-378a-5p, hsa-miR-652-3p, hsa-miR-20a-5p, hsa-miR-582-5p, hsa-miR-4662a-5p, hsa-miR-6746-5p, hsa-miR-7151-3p, hsa-miR-4722-5p, hsa-miR-6754-3p, hsa-miR-6830-5p, hsa-miR-362-3p, hsa-miR-18a-3p, hsa-miR-3125, hsa-miR-7112-3p, hsa-miR-4662b, hsa-miR-3913-5p, hsa-miR-1301-3p,
hsa-miR-1-3p, hsa-miR-6750-5p, hsa-miR-548h-5p, hsa-miR-7107-5p, hsa-miR-4437, hsa-miR-6128, hsa-miR-4256, hsa-miR-6131, hsa-miR-4646-3p, hsa-miR-372-3p, hsa-miR-3681-3p, hsa-miR-3977, hsa-miR-4728-3p, hsa-miR-3165, hsa-miR-320c, hsa-miR-4501, hsa-miR-888-3p, hsa-miR-3689b-3p, hsa-miR-193b-5p, hsa-miR-3679-3p, hsa-miR-122b-3p, hsa-miR-548j-5p, hsa-miR-6792-3p, hsa-miR-583, hsa-miR-548x-3p,
hsa-miR-615-3p, hsa-miR-214-3p, hsa-miR-575, hsa-miR-6744-3p, hsa-miR-2276-5p, hsa-miR-4252, hsa-miR-4654, hsa-miR-4668-5p, hsa-miR-8063, hsa-miR-6730-3p, hsa-miR-619-3p, hsa-miR-3680-3p, hsa-miR-27b-3p, hsa-miR-3127-5p, hsa-miR-5089-5p, hsa-miR-1275, hsa-miR-3187-5p, hsa-miR-6716-5p, hsa-miR-4769-5p, hsa-miR-7845-5p, hsa-miR-223-3p, hsa-miR-4794, hsa-miR-98-3p, hsa-miR-6883-5p, hsa-miR-5680,
hsa-miR-6889-3p, hsa-miR-4295, hsa-miR-5001-3p, hsa-miR-557, hsa-miR-6514-5p, hsa-miR-6838-5p, hsa-miR-6856-3p, hsa-miR-548i, hsa-miR-2682-3p, hsa-miR-520e-3p, hsa-miR-4684-5p, hsa-miR-1287-5p, hsa-miR-199a-3p, hsa-miR-106a-5p, hsa-miR-548ah-3p, hsa-miR-32-3p, hsa-miR-205-5p, hsa-miR-138-5p, hsa-miR-106b-3p, hsa-miR-548an, hsa-miR-22-5p, hsa-miR-520d-3p, hsa-miR-642a-3p, hsa-miR-1245a, hsa-miR-6893-5p,
hsa-miR-4665-5p, hsa-miR-3122, hsa-miR-3178, hsa-miR-6836-3p, hsa-miR-4436a, hsa-miR-8073, hsa-miR-221-3p, hsa-miR-4649-3p, hsa-miR-619-5p, hsa-miR-217-5p, hsa-miR-330-3p, hsa-miR-3146, hsa-miR-5589-5p, hsa-miR-573, hsa-miR-1255a, hsa-miR-599, hsa-miR-4789-3p, hsa-miR-3126-5p, hsa-miR-6770-5p, hsa-miR-6752-3p, hsa-miR-1226-3p, hsa-miR-1228-5p, hsa-miR-3064-3p, hsa-miR-5010-5p, hsa-miR-4294,
hsa-miR-19b-3p, hsa-miR-5692c, hsa-miR-3120-3p, hsa-miR-548am-5p, hsa-miR-6134, hsa-miR-5706, hsa-let-7f-1-3p, hsa-miR-8057, hsa-miR-495-3p, hsa-miR-7158-3p, hsa-miR-6836-5p, hsa-miR-626, hsa-miR-301b-3p, hsa-miR-511-3p, hsa-miR-4733-3p, hsa-miR-6510-5p, hsa-miR-605-3p, hsa-miR-6734-3p, hsa-miR-23a-3p, hsa-miR-342-3p, hsa-miR-4311, hsa-miR-6506-5p, hsa-miR-135a-3p, hsa-miR-6503-5p, hsa-miR-1257,
hsa-miR-4803, hsa-miR-744-5p, hsa-miR-4538, hsa-miR-6738-5p, hsa-miR-545-3p, hsa-miR-485-3p, hsa-miR-4491, hsa-miR-6769b-3p, hsa-miR-4731-5p, hsa-miR-4673, hsa-miR-6515-3p, hsa-miR-3136-3p, hsa-miR-5088-5p, hsa-miR-6791-5p, hsa-miR-422a, hsa-miR-5094, hsa-miR-5585-3p, hsa-miR-558, hsa-miR-5088-3p, hsa-miR-5703, hsa-miR-615-5p, hsa-miR-711, hsa-miR-216b-5p, hsa-miR-4465, hsa-miR-548t-5p,
hsa-miR-6802-3p, hsa-miR-6885-3p, hsa-miR-660-3p, hsa-miR-128-3p, hsa-miR-6867-5p, hsa-miR-4700-3p, hsa-miR-7705, hsa-miR-876-5p, hsa-miR-203a-3p, hsa-miR-4251, hsa-miR-21-5p, hsa-miR-92a-3p, hsa-miR-5584-3p, hsa-miR-5693, hsa-miR-532-5p, hsa-miR-4529-5p, hsa-miR-4266, hsa-miR-7162-5p, hsa-miR-3663-5p, hsa-miR-99a-5p, hsa-miR-1290, hsa-miR-6073, hsa-miR-1207-3p, hsa-miR-143-5p, hsa-miR-4755-3p,
hsa-miR-4745-3p, hsa-miR-4536-5p, hsa-miR-4682, hsa-miR-6733-5p, hsa-miR-6811-3p, hsa-miR-4441, hsa-miR-3924, hsa-miR-8082, hsa-miR-6085, hsa-miR-4723-5p, hsa-miR-8079, hsa-miR-31-5p, hsa-miR-1229-5p, hsa-miR-6807-5p, hsa-miR-4438, hsa-miR-454-3p, hsa-miR-6758-3p, hsa-miR-500b-5p, hsa-miR-616-5p, hsa-miR-143-3p, hsa-miR-3689c, hsa-miR-30b-5p, hsa-miR-548s, hsa-miR-1265, hsa-miR-1268b,
hsa-miR-6747-3p, hsa-miR-636, hsa-miR-5197-3p, hsa-miR-301a-3p, hsa-miR-4696, hsa-miR-1292-3p, hsa-let-7g-5p, hsa-miR-7-2-3p, hsa-miR-3183, hsa-miR-3914, hsa-miR-4793-3p, hsa-miR-887-5p, hsa-miR-6790-3p, hsa-miR-4302, hsa-miR-3927-3p, hsa-miR-548p, hsa-miR-3672, hsa-miR-576-3p, hsa-miR-1253, hsa-miR-501-5p, hsa-miR-3198, hsa-miR-4306, hsa-miR-521, hsa-miR-8083, hsa-miR-4770,
hsa-miR-4736, hsa-miR-149-3p, hsa-miR-27a-3p, hsa-miR-510-3p, hsa-miR-6864-3p, hsa-miR-3675-3p, hsa-miR-20a-3p, hsa-miR-766-3p, hsa-miR-2116-3p, hsa-let-7a-3p, hsa-miR-6770-3p, hsa-miR-7977, hsa-miR-6771-5p, hsa-miR-4695-5p, hsa-miR-15b-3p, hsa-miR-4426, hsa-miR-6756-3p, hsa-miR-1909-3p, hsa-miR-8052, hsa-miR-129-2-3p, hsa-miR-4323, hsa-miR-8054, hsa-miR-181c-5p, hsa-miR-1285-5p, hsa-miR-4726-3p,
hsa-miR-6847-3p, hsa-miR-1228-3p, hsa-miR-6846-3p, hsa-miR-20b-5p, hsa-miR-4645-5p, hsa-miR-6499-5p, hsa-miR-3919, hsa-miR-5683, hsa-miR-543, hsa-miR-4272, hsa-miR-122b-5p, hsa-miR-6870-5p, hsa-miR-302b-3p, hsa-miR-663b, hsa-miR-6132, hsa-miR-5000-3p, hsa-miR-6504-3p, hsa-miR-5688, hsa-miR-6736-5p, hsa-miR-654-3p, hsa-miR-3652, hsa-miR-4740-3p, hsa-miR-6764-5p, hsa-miR-548l, hsa-miR-193b-3p,
hsa-miR-6879-5p, hsa-miR-32-5p, hsa-miR-4650-3p, hsa-miR-505-3p, hsa-miR-6869-3p, hsa-miR-6754-5p, hsa-miR-3690, hsa-miR-5698, hsa-miR-6821-3p, hsa-miR-603, hsa-miR-4779, hsa-miR-6831-5p, hsa-miR-3141, hsa-miR-4647, hsa-miR-450b-5p, hsa-miR-3200-5p, hsa-miR-6077, hsa-miR-520g-3p, hsa-miR-509-3-5p, hsa-miR-6130, hsa-miR-3157-5p, hsa-miR-4493, hsa-miR-6088, hsa-miR-6782-3p, hsa-miR-4687-5p,
hsa-miR-4433b-3p, hsa-miR-4742-5p, hsa-miR-6852-5p, hsa-miR-6511a-3p, hsa-miR-34a-5p, hsa-miR-3922-5p, hsa-let-7d-5p, hsa-miR-6734-5p, hsa-miR-7114-5p, hsa-miR-7153-3p, hsa-miR-7-1-3p, hsa-miR-6817-3p, hsa-miR-3678-3p, hsa-miR-4659b-3p, hsa-miR-4487, hsa-miR-4782-5p, hsa-miR-548am-3p, hsa-miR-498-5p, hsa-miR-4531, hsa-miR-4757-5p, hsa-miR-4485-5p, hsa-miR-222-3p, hsa-miR-548ab, hsa-miR-3529-3p, hsa-miR-6842-3p,
hsa-miR-100-3p, hsa-miR-6882-3p, hsa-miR-582-3p, hsa-miR-363-3p, hsa-miR-6740-3p, hsa-miR-4524b-3p, hsa-miR-3658, hsa-miR-548d-5p, hsa-miR-873-3p, hsa-miR-6829-3p, hsa-miR-532-3p, hsa-miR-548y, hsa-miR-421, hsa-miR-26b-5p, hsa-miR-6808-5p, hsa-miR-548au-5p, hsa-miR-4279, hsa-miR-132-3p, hsa-miR-181b-5p, hsa-let-7a-5p, hsa-miR-551b-5p, hsa-miR-4639-3p, hsa-miR-509-5p, hsa-miR-1249-5p, hsa-miR-552-3p,
hsa-miR-6848-3p, hsa-miR-3161, hsa-miR-4728-5p, hsa-miR-320b, hsa-miR-181a-5p, hsa-miR-19a-3p, hsa-miR-4663, hsa-miR-4255, hsa-miR-30c-1-3p, hsa-miR-4739, hsa-miR-8055, hsa-miR-125a-5p, hsa-miR-4657, hsa-miR-4429, hsa-miR-93-3p, hsa-miR-4433a-3p, hsa-miR-6511a-5p, hsa-miR-6837-5p, hsa-miR-6806-5p, hsa-miR-7855-5p, hsa-miR-6745, hsa-miR-3160-3p, hsa-miR-3926, hsa-miR-1910-3p, hsa-miR-3199,
hsa-miR-5586-3p, hsa-miR-4768-3p, hsa-miR-3120-5p, hsa-miR-6512-3p, hsa-miR-3176, hsa-miR-6127, hsa-miR-4420, hsa-miR-1281, hsa-miR-7851-3p, hsa-miR-500b-3p, hsa-miR-4716-3p, hsa-miR-3065-5p, hsa-miR-1266-5p, hsa-miR-3189-3p, hsa-miR-329-3p, hsa-miR-6804-5p, hsa-miR-548o-5p, hsa-miR-6753-3p, hsa-let-7c-5p, hsa-miR-3934-3p, hsa-miR-181b-2-3p, hsa-miR-6778-3p, hsa-miR-6079, hsa-miR-9-5p, hsa-let-7f-5p,
hsa-miR-155-5p, hsa-miR-512-3p, hsa-miR-3941, hsa-miR-17-5p, hsa-miR-4284, hsa-miR-6780a-3p, hsa-miR-548ap-5p, hsa-miR-148a-5p, hsa-miR-4772-3p, hsa-miR-23b-3p, hsa-miR-196b-5p, hsa-miR-369-3p, hsa-miR-4723-3p, hsa-miR-324-5p, hsa-miR-6794-3p, hsa-miR-519a-3p, hsa-miR-4514, hsa-miR-4430, hsa-miR-1255b-5p, hsa-miR-567, hsa-miR-656-5p, hsa-miR-23b-5p, hsa-miR-30b-3p, hsa-miR-8085, hsa-miR-4701-5p,
hsa-miR-610, hsa-let-7e-5p, hsa-miR-6779-5p, hsa-miR-7160-5p, hsa-miR-576-5p, hsa-miR-4513, hsa-miR-6722-3p, hsa-miR-3689a-3p, hsa-miR-186-5p, hsa-miR-3190-5p, hsa-miR-148b-3p, hsa-miR-199a-5p, hsa-miR-939-3p, hsa-miR-6124, hsa-miR-4730, hsa-miR-4753-5p, hsa-miR-6877-3p, hsa-miR-1234-3p, hsa-miR-6513-5p, hsa-miR-125b-5p, hsa-miR-149-5p, hsa-miR-7703, hsa-miR-363-5p, hsa-miR-526b-3p, hsa-miR-3622b-5p,
hsa-miR-4670-3p, hsa-miR-548ae-3p, hsa-miR-625-5p, hsa-miR-3689d, hsa-miR-151a-5p, hsa-miR-193a-3p, hsa-miR-548ad-5p, hsa-let-7i-5p, hsa-miR-555, hsa-miR-4659a-3p, hsa-miR-3529-5p, hsa-miR-548as-5p, hsa-miR-139-5p, hsa-miR-2116-5p, hsa-miR-873-5p, hsa-miR-1908-5p, hsa-miR-4265, hsa-miR-185-5p, hsa-miR-223-5p, hsa-miR-6742-3p, hsa-miR-3145-3p, hsa-miR-4300, hsa-miR-412-3p, hsa-miR-548aq-5p, hsa-miR-484,
hsa-miR-7849-3p, hsa-miR-664a-5p, hsa-miR-6875-3p, hsa-miR-571, hsa-miR-3978, hsa-miR-130b-3p, hsa-miR-548ay-5p, hsa-miR-7108-5p, hsa-miR-6129, hsa-miR-103a-2-5p, hsa-miR-5194, hsa-miR-190a-3p, hsa-miR-1302, hsa-miR-4701-3p, hsa-miR-141-3p, hsa-miR-4764-5p, hsa-miR-6733-3p, hsa-miR-590-3p, hsa-miR-30c-2-3p, hsa-miR-3167, hsa-miR-6783-3p, hsa-miR-6881-3p, hsa-miR-548c-5p, hsa-miR-548w, hsa-miR-1229-3p,
hsa-miR-6500-3p, hsa-miR-6789-3p, hsa-miR-6742-5p, hsa-miR-548ax, hsa-miR-548ak, hsa-miR-8064, hsa-miR-3918, hsa-miR-130a-3p

microRNA set: mitochondrion organization (GO:0007005)
